Organism: Homo sapiens
Source: Harmonizome dataset HMDB Metabolites of Enzymes
Set type: metabolite
Association: protein-metabolite associations by manual literature curation
Measurement: association by literature curation

Genes (34):
PLB1, CD36, PNLIPRP1, LIPF, P4HB, APOA4, LIPG, APOC3, CETP, APOA1, DGAT2, CPT1B, APOE, CPT2, PNLIPRP2, MGLL, CEL, PNPLA3, MOGAT1, CPT1A, LPL, MTTP, LIPC, LIPA, DGAT1,
CES1, APOA5, SLC27A1, LIPE, MOGAT3, APOB, MOGAT2, PNPLA4, PNLIP

Set: TG(20:3n6/22:4(7Z,10Z,13Z,16Z)/22:5(7Z,10Z,13Z,16Z,19Z))
Link: http://www.hmdb.ca/metabolites/HMDB53914
